Organism: Homo sapiens
Source: Enrichr library BioPlex 2017
Set type: proteins that physically interact with the named protein or belong to its complex
Resource: http://bioplex.hms.harvard.edu/

Genes (78):
ACOT7, AEBP2, AMER1, APBA2, APC, ARIH1, BCL2L11, BHLHE40, BTG3, CACHD1, CDC25A, CDC25B, CDC34, CLPX, CNOT12, CNOT2, CUL1, DHX38, DLD, EED, EGFLAM, EML5, EZH2, FAM219A, FBXO5,
FBXW11, FBXW2, FOXN2, FOXN3, GPR161, HIVEP1, HIVEP2, IFNAR1, IL17RD, INTU, KHDRBS2, KIF20A, LSP1, MAP1S, MLPH, MPRIP, MXI1, MYO10, NFKB1, NME7, NUAK1, NUAK2, NUDC, PDCD4, PLEKHG5,
PRICKLE3, RAI14, RALGAPB, RASSF1, RASSF3, RELA, SH3BP5L, SPANXN3, SPATA20, STK3, STK4, SUN2, SUZ12, TACC1, TFAP4, TRIM9, TSC22D4, TUBGCP4, TUBGCP5, TUBGCP6, UHRF1, USP37, USP47, WBP1, WWTR1,
YAP1, ZBTB46, ZNF704

Set: BTRC
